Organism: Rattus norvegicus
Source: Gene Ontology annotations
Aspect: molecular function
Evidence codes: IEA electronic annotation; IPI physical interaction; ISO sequence orthology

Genes annotated directly (4):
- Tpm1 (tropomyosin 1): enables, IPI with UniProtKB:Q9DEA6 PMID:15475586
- Gja1 (gap junction protein, alpha 1): enables, IPI with Gja5 PMID:19808665
- Gja5 (gap junction protein, alpha 5): enables, IPI with Gja1 PMID:19808665
- Hspa2 (heat shock protein family A (Hsp70) member 2): enables, IEA

Genes annotated directly: enables, ISO (22):
Tead2, Smtnl1, Crebbp, Rrm1, Ncoa3, Bcl2l2, Keap1, Cltc, Tp53, Ezr, Cdkn2a, Ap2m1, Myo5a, Ppil1, Ctnnb1, Ap2a2, Hspa1a, Hsp90ab1, Hspa1b, Gapdh, Smad2, Kcna1

Genes annotated directly: enables, IEA; ISO (7):
Fkbp8 Fyn Hsp90aa1 Rb1 Mdm2 Siah1 Numa1

GO term: disordered domain specific binding
Binding to a disordered domain of a protein.
Identifier: GO:0097718
Parent terms: is a protein domain specific binding
